Organism: Mus musculus
Source: miEAA, GO Annotations indirect mature

microRNAs (9):
- mmu-miR-140-3p
- mmu-miR-329-3p
- mmu-miR-340-5p
- mmu-miR-362-3p
- mmu-miR-466f-3p
- mmu-miR-466q
- mmu-miR-467f
- mmu-miR-497b
- mmu-miR-669c-3p

microRNA set: metanephric thick ascending limb development (GO:0072233)
